GO term: metanephric renal vesicle morphogenesis
Species: Sus scrofa
Database: Gene Ontology annotations
Description: The process in which the anatomical structures of the metanephric renal vesicle are generated and organized. The renal vesicle is the primordial structure of the metanephric nephron epithelium, and is formed by the condensation of mesenchymal cells.
Identifier: GO:0072283
Parent terms: is a renal vesicle morphogenesis; part of metanephric nephron morphogenesis
Child terms with annotated genes: mesenchymal to epithelial transition involved in metanephros morphogenesis (5); metanephric renal vesicle formation (2)
Aspect: biological process
Evidence codes: IEA electronic annotation

Genes annotated directly (1):
- LHX1 (LIM homeobox 1): involved in, IEA

Further genes annotated to more specific terms (6):
- GREM1 (gremlin 1, DAN family BMP antagonist)
- SMO (smoothened, frizzled class receptor)
- KIF26B (kinesin family member 26B)
- SALL1 (spalt like transcription factor 1)
- SIX2 (SIX homeobox 2)
- GDNF (glial cell derived neurotrophic factor)
